spliceosomal complex disassembly
Candida albicans SC5314, Gene Ontology annotations

Disassembly of a spliceosomal complex with the ATP-dependent release of the product RNAs, one of which is composed of the joined exons. In cis splicing, the other product is the excised sequence, often a single intron, in a lariat structure.

Identifier: GO:0000390
Synonyms: spliceosome complex disassembly
Parent terms: is a protein-RNA complex disassembly; part of mRNA splicing, via spliceosome
Aspect: biological process
Evidence codes: IBA biological aspect of ancestor; ISS sequence or structural similarity

Genes annotated directly (3):
- CAALFM_C102900CA (mRNA splicing protein): involved in, IBA
- CAALFM_C404930CA (U2-type spliceosomal complex subunit): involved in, IBA
- YPT1 (Rab family GTPase): acts upstream of or within, ISS PMID:11429473
